Organism: Homo sapiens
Source: Enrichr library Rummagene transcription factors
Set type: gene sets mined from supplementary tables of open-access papers
Resource: https://rummagene.com/

Genes (77):
ACKR3, ACOD1, ADRM1, BTN1A1, CD8B, CD8B2, CDH15, CDK18, COL11A2, ELOVL7, EML3, EXTL1, FBXO42, FOXS1, FRRS1, GSTCD, HNRNPM, KRTAP10-1, KRTAP10-10, KRTAP10-11, KRTAP10-12, KRTAP10-2, KRTAP10-3, KRTAP10-4, KRTAP10-5,
KRTAP10-6, KRTAP10-8, KRTAP10-9, MAB21L1, MANBAL, MARCHF10, MMP7, NOP53, OR10H3, OR10H4, PLXDC1, POLI, POLR1B, PXDN, PYGO1, RAB11B, RHCG, RPS27A, RSBN1, SGSM3, SLC44A5, SLFN5, TIMM17B, UCMA, USP17L1,
USP17L10, USP17L11, USP17L12, USP17L13, USP17L15, USP17L17, USP17L18, USP17L19, USP17L2, USP17L20, USP17L21, USP17L22, USP17L24, USP17L25, USP17L26, USP17L27, USP17L28, USP17L29, USP17L3, USP17L30, USP17L4, USP17L5, USP17L6P, USP17L7, USP17L8,
UTF1, ZBTB4

Gene set: PMC9727756-media-2.pdf-196-HOXC6 HOXC6
Study: PMC9727756
